hsa-miR-6832-5p
Homo sapiens, DIANA-TarBase v9

Targets supported by HITS-CLIP (133):
ACTR2, AKAP9, ANGPTL4, AP3S2, APLP2, AR, ARCN1, ARID1A, ARPIN-AP3S2, ATG2A, ATP2A2, AURKB, BCL7B, BLTP2, BSN, BTBD7, C6orf136, CAMK2G, CANX, CCNI, CDC23, CDC50B, CELSR3, CLN6, CMTM4,
CNOT2, CNST, CRY2, CSE1L, CUTA, DAG1, DHX30, DIAPH1, EEF2K, EIF4G1, ELOVL5, ENSG00000256646, ENSG00000283761, ENSG00000284952, ERBB3, ETF1, FANCD2, FEM1C, FHIP1A, FZD6, GANAB, GCN1, GGA2, GNS, GULP1,
HACD2, HM13, ITPKB, JUNB, JUND, KCTD20, KDM5A, KDM6B, LAMC1, LAPTM4B, LARP1, LTBR, MAP3K5, MCM3, MIA3, MIEF1, MKRN1, MRPL46, NRP1, PBK, PCDHA1, PCDHA10, PCDHA11, PCDHA12, PCDHA13,
PCDHA2, PCDHA3, PCDHA4, PCDHA5, PCDHA6, PCDHA7, PCDHA8, PCDHA9, PCDHAC1, PCDHAC2, PDE12, PPDPF, PPM1G, PSMA2, PTCH1, PTDSS1, PTPRJ, RANBP2, RANBP9, RC3H2, REEP3, RFFL, RNF4, RPIA, SET,
SETD3, SLC30A1, SLC33A1, SLC37A3, SLC38A1, SLC39A4, SLC52A2, SLC71A1, SNRPC, SNX4, SPPL3, SREBF2, SUPT16H, SYT4, TLCD3A, TMEM9B, TNPO1, TNRC18, TPM3, TUBA1B, UBQLN4, UBXN8, UGCG, UHMK1, USP24,
VPS54, XPO1, XPO7, YARS1, ZBTB10, ZFYVE16, ZNF865, ZNRF3
